NRL (neural retina leucine zipper)
Homo sapiens, ChEA3 tissue library, all tissues

Content: genes co-expressed with the factor in samples of this tissue

Co-expressed genes (300):
RBP3, IMPG2, MED28P8, RORB, SLC1A7, GCNT1P1, VSX2, RP11-18B3.2, PCDHB9, CCDC74BP1, PCARE, GNB3, GNAT1, MYCN, IMPG1, KCNV2, PDE6H, NEUROD4, PDC, CCDC106, RHO, LHX3, FAAHP1, RPS15AP24, USH2A,
RXRG, COX7BP1, NPAS1, ABCA4, NBAS, SMC6, LGR4, RP11-236F9.2, EGFLAM, TEKT3, CTD-3074O7.11, ILDR2, HSPD1P5, MAEL, TMEM244, AC004076.7, RPS19, RCVRN, RP11-76H14.2, RPL37A, MEGF10, ANKRD33B, RP11-57C19.6, TULP1, GEN1,
ROM1, CDK20, RP11-690G19.4, RP4-800M22.1, ANP32BP3, CDHR1, MOB2, OTX2, CTD-2218G20.1, ERCC5, GUCA1A, MPLKIP, EYS, RP11-583F2.1, ARIH2OS, WASH6P, RD3, AMER2, ANO2, YRDC, ZNF746, RP11-227H15.7, RP13-650G11.1, CTC-428G20.1, MAB21L1,
USP6NL, RP11-563H6.1, AC007272.3, RLBP1, AC144568.4, EIF4A1P12, DALRD3, RPL17P45, FIP1L1, ETFRF1, FOCAD, RP1, HMX1, AC012671.2, PI16, RP11-345K20.2, CTD-3107M8.2, DDRGK1, SNRPEP6, FAM86JP, HNRNPKP1, POLRMTP1, RPSAP2, AC129492.1, RP11-466H18.1,
RP11-449H3.2, CADPS, PCBP4, PA2G4P3, POU6F1, RP11-494M8.1, RP11-603J24.7, AC005281.1, ZNF233, RP11-585F1.6, RP11-34P1.2, AC005154.7, METTL8, RPL31P41, LAGE3, BBC3, RPL7AP2, PGAM1P9, GS1-531I17.3, CTC-308K20.4, RPSAP20, TYW2, DNASE2, RPS15AP11, ZNF704,
XRCC1, CRB1, RP11-157D18.2, AC005488.11, PLCH2, RGS8, MIR1915HG, RP11-142C4.4, UBBP5, MMP21, C11orf98, RPL12P27, ANXA13, ZNF362, C1orf122, BTNL10P, RP11-270C12.3, RP11-307O1.1, DCP1A, RPE65, DDX1, MZT2B, EPHA8, FRG1HP, RPL17P3,
FAT3, RPS2P24, RPS8P6, TRBV6-1, WDFY2, RPL39P36, RPS4XP20, CCDC60, RPL23AP14, TRMT10A, RP11-624L12.1, MT1DP, RPL6P7, RP11-443F16.1, RPSAP69, RP11-383G10.3, CNOT11, ARMH3, TAS2R3, SLC52A2, IL1RAPL2, RPL12P33, RP11-1042B17.1, ARHGEF37, INPP1,
FAM185A, MAK, RP11-244N20.7, CTSF, EPS15L1, QTGAL, RP11-466F5.9, GRK1, RP11-367O10.1, RP11-219I21.1, FAM204A, RP11-793K1.1, LHFPL1, NFKBIL1, KCNS2, AL022237.3, NPM3, AC096649.1, ZNF580, ZCCHC3, DUOX1, AL355480.3, CYB561D1, PCDHA10, KLHDC8B,
PHLDA3, RPL35P8, ZNF727, PDCD5P2, REC8, GSG1, RP11-95M15.2, RP11-537E18.1, MTND3P25, SIX6, VKORC1, RP11-23F23.3, GUCA1C, RP11-24M17.3, KCNH8, ADGRV1, RPL7P35, RPL38P1, CRYBG3, RPS24P18, ACSF3, RPL35P3, RP11-158M2.6, RP11-313M3.1, GIPR,
AC019129.1, ARMC12, ZNF48, TAC3, RPL23P11, PLCXD2, ALKBH4, TAFAZZIN, EEF1DP5, MCC, THAP3, PDE6G, RP11-534L20.4, RPS18P12, AC136616.1, AC015977.5, RP11-72H11.1, AC105399.2, PRDX3P4, RPL22P19, RPEL1, VDAC1P7, SESN2, CTD-2287O16.1, ARAP3,
RPL7AP57, RP11-812I20.2, AC004129.9, KRT8P46, AC072052.7, TIGD3, BIN1, MYH15, RPS4XP4, SORCS2, PTPN13, SLC13A3, RP11-841C19.1, ZSCAN23, DNAJB13, HSPB1P2, INTS4, SRSF8, PPIAP11, THAP12P2, RPS15AP40, EPB41L4A, TPRG1L, TMEM219, ATG9A,
RP11-266L9.4, C12orf43, RP11-428L21.2, AC133141.1, RP5-1174J21.2, GUK1, TIRAP, SETP17, RP4-590F24.1, RP11-321C24.4, RP11-70F11.2, RPL36AP26, ATP5MC1P4, RPS3P6, MFSD8, SPAG11B, CTD-2184D3.1, MYH13, BCO1, SLC22A8, RPL32P31, BAZ2B, FBXO10, CRYGS, FSCN1P1
